CDK6 human kinase ARCHS4 coexpression
Homo sapiens, Enrichr library ARCHS4 Kinases Coexp

Set type: genes whose expression correlates most with the named gene across public RNA-seq samples
Resource: http://amp.pharm.mssm.edu/archs4

Genes (299):
ABCF2, ABHD17AP4, ABHD17AP5, ABHD17B, AC006116.27, AC007389.1, ADA, ADAMTS17, AGGF1P2, AGPS, AK2, ALG10B, ANAPC1, ANGPT1, ANKRD28, ANP32A, ANP32B, APEX1, ARHGDIB, ARHGEF6, ARMH1, ATP6V0A2, ATP8B4, B4GALT6, BAZ1B,
BMI1, BMP2K, C21orf91, C3orf80, CAT, CBFA2T3, CBFB, CCND3, CD164, CD1B, CD1E, CD34, CD38, CDCA7, CDK2, CELF2, CEP55, CEP83, CERKL, CGGBP1, CHST11, CLINT1, CMAHP, CNOT1, CNTRL,
COL24A1, CPA3, CPXM1, CTD-2116N17.1, CYTL1, DCK, DENND1B, DHX9, DIMT1, DIS3, DOCK2, DSCC1, DUSP10, E2F2, EEF1A1, EEF1G, EGFL7, EIF3E, ELK3, ELMO1, EMB, EMID1, ERG, ERLIN1, ESYT2,
ETV6, EXOC6, FAM111A, FAM117A, FAM30B, FAM30C, FANCI, FGFR1OP2, FLI1, FLT3, FSCN2, GABPA, GABPB1, GAPT, GATA2, GCSAML, GFI1, GLOD5, GNA15, GOLGA8J, GOLGA8N, GPBP1L1, GPSM2, GTF3A, H1-3,
H1-4, HACD1, HCFC1, HEATR1, HHEX, HMGB1, HNRNPA1, HNRNPU, HOXA10, HOXA9, IGHJ2P, IGHJ3, IGLL1, IKZF1, IKZF2, IL12RB2, IQGAP2, ITGA4, ITGA9, KIT, KRT8P47, L3HYPDH, LAIR1, LDHAL6EP, LEF1,
LMNB1, LMO2, LNPEP, LOC440461, LPCAT2, LRPPRC, LRRC58, LRRC75A, LUZP6, LYL1, MACROH2A1, MAPKAPK3, MAT2A, MBNL1, MCM2, MCM3, MCM6, MCM7, MCMBP, MED12, MED13L, METTL13, MFNG, MKI67, MPHOSPH9,
MSI2, MSRB3, MTDH, MYO7B, NCKAP1L, NFE2, NFYA, NOC3L, NOL10, NOTCH1, NPR3, NRIP1, NRROS, NSD2, NSMAF, NUCB2, NUFIP2, NUP153, NUP210, ORAI3, OSBPL3, OSBPL8, P2RX1, P2RY8, PABPC1,
PAK2, PCNA, PDS5A, PHF10, PHKA1P1, PIKFYVE, PLEKHA3P1, PM20D2, POLE3, POLR2B, PPP6R1, PRKDC, PRPF8, PRR22, PRSS21, PRSS57, PTGER2, PTP4A2, PTPN7, RAD1P1, RAG2, RANBP2, RAP1B, RAVER1, RB1,
RBL1, RBM26, RBM3, RCSD1, RFX7, RFXAP, RHEX, RNF220, RP11-335E14.1, RP11-420K10.1, RPL3, RPL4, RPL5, RPL9P8, RPLP0, RPS2, RPS2P28, RPS3, RPS3A, RPS4X, RPS6, RPSAP12, RRP1B, RUNX1, SCCPDH,
SEH1L, SEPTIN6, SERPINB1, SETD2, SFPQ, SH3TC1, SLC22A16, SLC25A40, SLC39A3, SLF2, SLFN11, SMC4, SMC5, SNTB1, SOCS4, SPINK2, SPN, SPNS3, SRP72, SRSF1, SRSF10, SRSF2, ST8SIA6, STAG3L3, STAT5A,
STING1, STT3B, SUZ12, SYNCRIP, SYPL1, TARBP1, TCF7, TEC, TESK2, TESMIN, TESPA1, TFDP1, TFDP2, TGFBRAP1, THAP12, TMEM123, TMEM220, TMPO, TNFSF4, TOP2B, TOPBP1, TPT1, TRA2B, TRBV12-3, TRBV6-6,
TSPAN32, TTC24, TTF2, TYMS, UBA7, UBE2J1, URI1, USP1, USP24, WAPL, WDR36, WRNIP1, ZBED3, ZBED4, ZC3H11A, ZFP36L2, ZFP91, ZKSCAN7, ZNF107, ZNF207, ZNF33B, ZNF367, ZNF782, ZNF800
